GO term: estradiol binding
Species: Danio rerio
Database: Gene Ontology annotations
Description: Binding to estradiol.
Identifier: GO:1903924
Parent terms: is a steroid binding
Aspect: molecular function
Evidence codes: IDA direct assay

Genes annotated directly (3):
- esr2b (estrogen receptor 2b): enables, IDA PMID:31437548
- esr2a (estrogen receptor 2a): enables, IDA PMID:31437548
- esr1 (estrogen receptor 1): enables, IDA PMID:31437548
